Organism: Homo sapiens
Source: Harmonizome dataset GO Biological Process Annotations 2025
Set type: biological process
Association: gene-biological process associations from curated gene annotations
Measurement: association by literature curation

Genes (14):
- MYH2 (myosin heavy chain 2)
- MYH3 (myosin heavy chain 3)
- MYH4 (myosin heavy chain 4)
- MYH6 (myosin heavy chain 6)
- MYH7 (myosin heavy chain 7)
- MYH8 (myosin heavy chain 8)
- MYL1 (myosin light chain 1)
- MYL6 (myosin light chain 6)
- MYL6B (myosin light chain 6B)
- TCAP (titin-cap)
- TNNI3 (troponin I3, cardiac type)
- TNNT2 (troponin T2, cardiac type)
- TPM1 (tropomyosin 1)
- TTR (transthyretin)

Gene set: muscle filament sliding
The sliding of actin thin filaments and myosin thick filaments past each other in muscle contraction. This involves a process of interaction of myosin located on a thick filament with actin located on a thin filament. During this process ATP is split and forces are generated. (Gene Ontology, GO_0030049)
Link: http://amigo.geneontology.org/amigo/term/GO:0030049
